Organism: Mus musculus
Source: ChIP-Atlas target genes
Method: ChIP-seq peaks within 1 kb of the transcription start site, averaged over public experiments; at most 1,000 genes are listed

Genes ranked by mean peak score (2):
Myd88, Asmt

Factor: Hnrnpul1 (heterogeneous nuclear ribonucleoprotein U-like 1)
